# Serum

Organism: Mus musculus
Source: miEAA, miRWalk Organs mature

microRNAs (7):
mmu-let-7c-5p mmu-miR-133a-3p mmu-miR-143-3p mmu-miR-145a-5p mmu-miR-1a-3p mmu-miR-206-3p mmu-miR-486a-5p
